ZNF789 (zinc finger protein 789)
Homo sapiens, ChEA3 tissue library, upper GI

Content: genes co-expressed with the factor in samples of this tissue

Co-expressed genes (300):
GPS2P2, LTO1P1, C1GALT1P1, RPSAP37, CLTRN, RP5-1120P11.4, RP11-67P15.1, RP11-591L14.1, DUSP8P5, AP001052.1, RP11-62E14.2, ZNF222, LDHBP1, C3orf38, YBX1P1, GULP1, LY6G6C, ZNF502, GUCY1B1, TMEM134, AC055733.1, ZNF737, GALNTL5, AC007163.1, RP11-483K5.2,
RGP1, TIMM9P2, RP11-719K4.3, RP11-447H19.3, NF1P12, XXBAC-BPG181M17.5, OR5C1, CTD-2647E9.1, MTCO1P14, MS4A4E, PPIHP1, GS1-44D20.1, RP11-10L12.2, RP11-554L12.2, SLC25A5P2, FKBP4P1, TRERF1, AC079807.3, RP11-123C21.2, KLHL10, RP11-568G11.4, FAM186A, TMEM240, UPF3AP1, NBPF8,
RP11-613E4.5, KYAT3, LIPN, C4orf50, HTR1DP1, RPL14P5, KRTAP1-5, BRD7P4, CAPRIN2, TCEAL6, EIF2S2P3, LA16C-306E5.1, MTM1, SLC7A13, MAGEA2, SNX25P1, MEI1, SPAG4, PDSS1P1, XXBAC-B562F10.12, GEM, RP11-526A4.1, AP006285.1, AP006285.2, TTC38,
CCDC91, CXCR1, AC108925.1, DHX37, AC004158.1, RP11-288K12.1, MYH13, GLIS1, SHPK, RPL7P41, CUBN, CXCL13, GPR156, TEAD2, CALM2P2, SMIM8, GPRASP2, CARM1LP, PHC1P1, RPS4XP11, ABHD14A, SETP21, GBP5, CBX3P1, RP11-680G24.4,
KCNH6, TDRD10, MILR1, NQO2, KRT8P11, TTLL2, CTD-2550O8.7, YAE1, ARHGAP24, CYB5R4, PSORS1C1, TIAM2, UBE3AP2, PRKCD, ZNF362, CH17-248H7.3, TSPAN18, PEX39, MIER3, KLB, MTND2P16, CTD-2192J16.17, DENR, MAP2K6, HOXB6,
PLSCR5, MAPK10, TUBGCP5, GUSBP5, PJA1, RP3-455J7.3, RNF212, RGL4, SOCS1, CERCAM, TRIM61, EIF3F, TERF1P4, LLNLF-173C4.1, PATL2, CYP2D7, CDH10, CELF2, RPS10P3, DDX18, CPN1, PPP1R26P1, QRFP, BMP1, FAM27E3,
PRR5-ARHGAP8, MRGPRX3, DSCAML1, REDIC1, CTC-329H14.1, TTC21B, LGALS17A, RALGPS2, FFAR3, TBCCD1, BLM, TLE3, ENPP3, KLHL31, SMYD3, CAPN7, ODCP, RPL35AP3, FGFR4, VTN, AL365181.1, ADAMTS10, RP11-140L24.4, ZNF562, KIF2A,
CHD1L, RP11-544O24.2, HNRNPA1P41, RLIMP2, DND1P1, VN1R1, EEF1A1P6, PEG3, RP1-95L4.3, HNRNPA1P23, MRPL27, RP11-12A20.6, RSPO4, ARX, CH17-164J11.1, PRTFDC1, ANKRD39, PRKY, C1orf226, RP11-372E1.1, GPSM1, CMTM8, RP11-226L15.1, RP11-889L3.1, AC016142.1,
AC104981.1, AL133335.1, DCUN1D4, SLC4A2, AC024560.3, MICA, CYP7B1, HECTD2, ZNF865, RPL14P1, RP11-555K12.2, HPCAL1, RP4-785G19.2, XPNPEP3, OPCML, RP11-428J1.2, CENPI, CTD-2207O23.3, ZGLP1, IER5, PGRMC1, PGRMC2, ATXN7L1, ANKRD34B, CAMK1,
ZNF674, FHIT, CLRN1, DUSP10, HELQ, PEX6, EFCAB13, FRMPD3, SCLT1, ROBO3, RP11-566K19.8, TMCC3, ZFAND5, MAP4K1, MTND5P12, ANKRD23, TBPL2, ISLR2, MAPRE2, DCAF5, NFKBIL1, RP11-209A2.1, WDR33, MLKL, RWDD4P2,
RPL7AP6, SYN2, RGS7BP, AC008753.3, RGN, CFC1, EEF1A1P33, ZNF565, PRICKLE1, RPL24P2, CDC40, TRIM23, SEMA4D, ATL2, ZC3H15, AC009022.1, ATRAID, ESF1, METTL6, AGGF1, ZNF282, PROX1, RPL3P5, GSAP, ZNF154,
CEP112, TBC1D5, UCKL1, PRUNE1, SLC22A16, SNHG28, VPS13B, TTC1, EXT1, CWF19L1, MBD1, SUMO2P17, TACR2, ZNF266, LYRM2, LLNLF-173C4.2, PRELID3A, CATSPERE, RP11-366M4.1, MPIG6B, SELENOO, ZNF3, STAT4, CSF2RA, MDP1
